PMC10330983-ab-22-0432-Supplementary-Table-10.pdf-73-MTERF1 MTERF1
Homo sapiens, Enrichr library Rummagene transcription factors

Study: PMC10330983
Set type: gene sets mined from supplementary tables of open-access papers
Resource: https://rummagene.com/

Genes (13):
- MYO16 (myosin XVI)
- NACC2 (NACC family member 2)
- MYLK3 (myosin light chain kinase 3)
- MYOD1 (myogenic differentiation 1)
- MYO10 (myosin X)
- MYO1E (myosin IE)
- MYO5A (myosin VA)
- NBDY (negative regulator of P-body association)
- MTMR7 (myotubularin related protein 7)
- MYO5B (myosin VB)
- MTERF1 (mitochondrial transcription termination factor 1)
- MYH7B (myosin heavy chain 7B)
- MTHFS (methenyltetrahydrofolate synthetase)
